Organism: Homo sapiens
Source: GenCC gene-disease validity submissions

Genes (1):
- GBA1 (glucosylceramidase beta 1): strong (autosomal recessive, Genomics England PanelApp); supportive (autosomal recessive, Orphanet) PMID:10636167 PMID:20301446

Disease: Gaucher disease-ophthalmoplegia-cardiovascular calcification syndrome
Identifier: MONDO:0009268
